Organism: Mus musculus
Source: miEAA, GO Annotations indirect mature

microRNAs (14):
- mmu-miR-203-3p
- mmu-miR-208a-5p
- mmu-miR-466d-5p
- mmu-miR-466f
- mmu-miR-466f-5p
- mmu-miR-466h-5p
- mmu-miR-466i-5p
- mmu-miR-466j
- mmu-miR-466k
- mmu-miR-466m-5p
- mmu-miR-466n-5p
- mmu-miR-466q
- mmu-miR-669m-5p
- mmu-miR-694

microRNA set: innate immune response in mucosa (GO:0002227)
